# androgen catabolic process (GO:0006710)

Organism: Mus musculus
Source: miEAA, GO Annotations indirect mature

microRNAs (11):
mmu-miR-181c-5p, mmu-miR-124-3p, mmu-miR-181d-5p, mmu-miR-503-5p, mmu-miR-181a-5p, mmu-miR-27a-3p, mmu-miR-3065-5p, mmu-miR-181b-5p, mmu-miR-664-3p, mmu-miR-377-3p, mmu-miR-340-5p
